Organism: Homo sapiens
Source: miEAA, miRWalk GO mature

microRNAs (117):
- hsa-let-7a-5p
- hsa-let-7b-5p
- hsa-let-7c
- hsa-let-7c-5p
- hsa-let-7d-5p
- hsa-let-7e-5p
- hsa-miR-100-5p
- hsa-miR-101-3p
- hsa-miR-103a-3p
- hsa-miR-106a-5p
- hsa-miR-106b-5p
- hsa-miR-107
- hsa-miR-10a-5p
- hsa-miR-10b-5p
- hsa-miR-1180-3p
- hsa-miR-124-3p
- hsa-miR-125a-5p
- hsa-miR-126-3p
- hsa-miR-1260b
- hsa-miR-128-3p
- hsa-miR-129-5p
- hsa-miR-1296-5p
- hsa-miR-1301-3p
- hsa-miR-130a-3p
- hsa-miR-130b-3p
- hsa-miR-132-3p
- hsa-miR-135a-5p
- hsa-miR-135b-5p
- hsa-miR-140-3p
- hsa-miR-140-5p
- hsa-miR-141-3p
- hsa-miR-142-3p
- hsa-miR-148a-3p
- hsa-miR-148b-3p
- hsa-miR-149-5p
- hsa-miR-151a-5p
- hsa-miR-155-5p
- hsa-miR-16-5p
- hsa-miR-17-3p
- hsa-miR-17-5p
- hsa-miR-181a-5p
- hsa-miR-181b-5p
- hsa-miR-181c-5p
- hsa-miR-181d-5p
- hsa-miR-182-5p
- hsa-miR-183-5p
- hsa-miR-185-5p
- hsa-miR-186-5p
- hsa-miR-192-5p
- hsa-miR-193b-3p
- hsa-miR-193b-5p
- hsa-miR-194-5p
- hsa-miR-196a-5p
- hsa-miR-196b-5p
- hsa-miR-19a-3p
- hsa-miR-19b-3p
- hsa-miR-200a-3p
- hsa-miR-200b-3p
- hsa-miR-200c-3p
- hsa-miR-204-5p
- hsa-miR-20a-5p
- hsa-miR-21-5p
- hsa-miR-210-3p
- hsa-miR-215-5p
- hsa-miR-221-3p
- hsa-miR-23b-3p
- hsa-miR-26a-5p
- hsa-miR-26b-5p
- hsa-miR-27a-3p
- hsa-miR-296-3p
- hsa-miR-29a-3p
- hsa-miR-29b-3p
- hsa-miR-29c-3p
- hsa-miR-302a-3p
- hsa-miR-302c-3p
- hsa-miR-30a-5p
- hsa-miR-30d-5p
- hsa-miR-31-5p
- hsa-miR-32-5p
- hsa-miR-320a-3p
- hsa-miR-320b
- hsa-miR-320c
- hsa-miR-324-3p
- hsa-miR-324-5p
- hsa-miR-331-3p
- hsa-miR-335-5p
- hsa-miR-339-5p
- hsa-miR-33a-5p
- hsa-miR-340-5p
- hsa-miR-34a-5p
- hsa-miR-374b-5p
- hsa-miR-375-3p
- hsa-miR-378a-5p
- hsa-miR-421
- hsa-miR-423-3p
- hsa-miR-423-5p
- hsa-miR-425-5p
- hsa-miR-429
- hsa-miR-484
- hsa-miR-532-3p
- hsa-miR-590-3p
- hsa-miR-615-3p
- hsa-miR-628-3p
- hsa-miR-652-3p
- hsa-miR-7-5p
- hsa-miR-744-5p
- hsa-miR-769-3p
- hsa-miR-877-3p
- hsa-miR-877-5p
- hsa-miR-9-5p
- hsa-miR-92a-3p
- hsa-miR-93-3p
- hsa-miR-93-5p
- hsa-miR-935
- hsa-miR-940
- hsa-miR-98-5p
- hsa-miR-99b-5p

microRNA set: GO0009952 anterior posterior pattern specification
